negative regulation of intracellular steroid hormone receptor signaling pathway
Rattus norvegicus, Gene Ontology annotations

Any process that stops, prevents, or reduces the frequency, rate or extent of the activity of any intracellular steroid hormone receptor signaling pathway.

Identifier: GO:0033144
Parent terms: is a regulation of intracellular steroid hormone receptor signaling pathway; is a negative regulation of intracellular signal transduction
Regulates: negatively regulates nuclear receptor-mediated steroid hormone signaling pathway
Child terms with annotated genes: negative regulation of intracellular estrogen receptor signaling pathway (15); negative regulation of androgen receptor signaling pathway (19); negative regulation of nuclear receptor-mediated glucocorticoid signaling pathway (8)
Aspect: biological process
Evidence codes: IDA direct assay; IEA electronic annotation; ISO sequence orthology

Genes annotated directly (4):
- Calr (calreticulin): involved in, IEA; ISO
- Hmga2 (high mobility group AT-hook 2): involved in, IDA PMID:11390395
- Nr0b1 (nuclear receptor subfamily 0, group B, member 1): involved in, ISO
- Rhoa (ras homolog family member A): acts upstream of or within, ISO

Further genes annotated to more specific terms (41):
- Bmal1 (basic helix-loop-helix ARNT like 1)
- Brca1 (BRCA1, DNA repair associated)
- Cdk12 (cyclin-dependent kinase 12)
- Clock (clock circadian regulator)
- Cnot1 (CCR4-NOT transcription complex, subunit 1)
- Cnot2 (CCR4-NOT transcription complex, subunit 2)
- Cnot9 (CCR4-NOT transcription complex subunit 9)
- Crebrf (CREB3 regulatory factor)
- Cry1 (cryptochrome circadian regulator 1)
- Cry2 (cryptochrome circadian regulator 2)
- Cyp7b1 (cytochrome P450 family 7 subfamily B member 1)
- Dab2 (DAB adaptor protein 2)
- Esr2 (estrogen receptor 2)
- Foxh1 (forkhead box H1)
- Foxp1 (forkhead box P1)
- Hdac1 (histone deacetylase 1)
- Heyl (hes-related family bHLH transcription factor with YRPW motif-like)
- Igf1 (insulin-like growth factor 1)
- Isl1 (ISL LIM homeobox 1)
- Kank2 (KN motif and ankyrin repeat domains 2)
- Lbh (LBH regulator of WNT signaling pathway)
- Ncor1 (nuclear receptor co-repressor 1)
- Ncor2 (nuclear receptor co-repressor 2)
- Nodal (nodal growth differentiation factor)
- Nr3c1 (nuclear receptor subfamily 3, group C, member 1)
- Per1 (period circadian regulator 1)
- Phb1 (prohibitin 1)
- Phb2 (prohibitin 2)
- Pias2 (protein inhibitor of activated STAT, 2)
- Pten (phosphatase and tensin homolog)
- Sfrp1 (secreted frizzled-related protein 1)
- Sirt1 (sirtuin 1)
- Smarca4 (SWI/SNF related BAF chromatin remodeling complex subunit ATPase 4)
- Strn3 (striatin 3)
- Tcf21 (transcription factor 21)
- Tcf7l2 (transcription factor 7 like 2)
- Tp63 (tumor protein p63)
- Vps11 (VPS11 core subunit of CORVET and HOPS complexes)
- Vps18 (VPS18 core subunit of CORVET and HOPS complexes)
- Zbtb7a (zinc finger and BTB domain containing 7A)
- Zfp366 (zinc finger protein 366)
